Organism: Mus musculus
Source: MSigDB 2026.2.Mm, Mammalian Phenotype Ontology

Members (8):
- Icmt (isoprenylcysteine carboxyl methyltransferase)
- Hlx (H2.0-like homeobox)
- Map2k4 (mitogen-activated protein kinase kinase 4)
- Bmp4 (bone morphogenetic protein 4)
- Ncoa6 (nuclear receptor coactivator 6)
- Mecom (MDS1 and EVI1 complex locus)
- Hhex (hematopoietically expressed homeobox)
- Gata6 (GATA binding protein 6)

Gene list: MP_ABNORMAL_HEPATIC_DIVERTICULUM_MORPHOLOGY
any structural anomaly of the out-pocket of thickened ventral foregut epithelium adjacent to the developing heart that constitutes the first morphological sign of the embryonic liver
Exact source: MP:0012234
